INTRACELLULAR NON-MEMBRANE-BOUNDED ORGANELLE
Homo sapiens, Enrichr library COMPARTMENTS Experimental 2025

Set type: proteins located in a subcellular compartment
Resource: https://compartments.jensenlab.org/Search

Genes (1000):
KIF3C, MAOB, MRPL4, NEK1, CCDC137, TMEM17, MRPL13, XRN2, WWC2, CDC42EP3, ALPK1, RBM19, UBXN6, PRRC2C, MYO18B, TRIM32, PFKL, FBXW11, TXNRD1, GSTM3, PRMT7, FBXO32, LYST, N4BP2, KRT13,
KMT5A, CCDC121, NAP1L1, WDR11, CMSS1, FAM193B, EYA3, CCT8, TMEFF2, GINS4, ACADS, KIF5B, SERGEF, ZNF16, KDM2A, PCNT, NCAPG, TSR2, PPDPF, MCM7, RPL7L1, CCDC86, ZFHX4, ERCC5, ADORA1,
HDHD3, FAM131A, CRTAP, HMMR, SHMT2, EWSR1, CEMIP, NFKBIE, RAB8A, MTCL2, VPS50, ANKEF1, USP44, CCDC136, ATXN1L, TNNI1, DDX55, GGNBP2, ZZZ3, LRRC47, HIRIP3, PUM3, BYSL, DPYSL2, DNAJB9,
ENTPD1, SRP72, TRIM46, POLR1G, UBLCP1, OAZ1, CDKN2A, DDX10, NOL7, MRPS9, SEPTIN12, UBE2R2, DOLPP1, LHFPL2, LATS2, THSD4, PHF3, CRADD, PIAS1, SMARCA4, ZNF652, MAPK1, KLHDC4, SRP54, CNFN,
KCTD4, RPL9, CCDC40, DNTTIP2, ZNF766, ZNF142, SLC25A48, USP35, ZNF687, DCXR, DDX50, PPP1R7, INPP5J, UTP6, ANAPC4, IDH3G, ZNF519, TRNAU1AP, ATP6V1H, MRPL53, PELP1, DBN1, KIF20B, URB1, MON2,
FAIM2, GAR1, ACVR2B, CCDC106, TMEM186, WDCP, IDO1, CRIPT, RREB1, INTS6L, RNF141, FHIT, NPFFR2, SRRM3, RMDN1, GRWD1, METAP2, FSD1L, CDC42EP2, MRPL3, ZBTB16, GPR132, MCOLN2, KRT24, DFFB,
SPRY3, MAP3K9, SPC24, LMO7, NUDCD2, RABIF, DTWD1, HELZ, MCM10, RASEF, ZNF428, CFAP36, PLK4, BCAS4, DEPDC4, GFM1, ACTN2, CCDC59, AMOTL2, NRIP1, DDX52, MAP7D3, ANKRD24, TMA16, IQGAP3,
SP8, SMIM8, ESAM, AKAP11, EXOSC9, PJA1, BMS1, ZNF77, IQCB1, THUMPD3, MRPL40, PGC, RPL10A, RABL6, STXBP4, VIM, RAB3IP, RAB11FIP5, PRKAR2A, ESRRA, MAGED2, FBXO30, KCNN4, NPR1, AK8,
RHBDD3, ERICH1, LRP5, JAZF1, CEP131, HMGN2, SETD7, UBE2Q1, PAFAH1B3, CLIP1, MCEE, DPY19L3, NUTF2, EMC2, UBE2T, NOL8, NIFK, PSPC1, PHACTR4, TPPP3, ATP9A, RETSAT, EDRF1, PSMD10, DNAJC28,
LRWD1, USF3, SNX7, CCDC88C, KIAA2012, ECHDC3, AKT1, DKC1, BMAL2, TOP1, ATXN2, DHRS3, PLA2G6, ZNF76, CEP170, TCTN3, MPZL1, HMGXB3, RPS19BP1, RSL1D1, SH3TC1, RSL24D1, MARCKS, TOM1L2, SPIRE2,
TOR1AIP1, ARMCX5-GPRASP2, RBM28, RDM1, DNAJA1, CLK4, MYSM1, SLC6A15, DUS3L, LANCL1, LONRF1, RAB23, TSPYL1, KBTBD7, ENKD1, NCF2, EBNA1BP2, OGDHL, N4BP3, CRACR2A, MED12, SMPDL3A, PSMB5, CEP164, WDR37,
THYN1, CYB5D1, PGM1, DYNC1LI1, ANGPT4, USO1, MYO10, TCEA1, VRK1, CC2D1A, ZYG11B, ATAD1, ZNF701, KIAA0753, RRN3, HMGB3, USP36, TIMM17B, TAF13, GYS1, ARFGAP2, EMC1, COA4, ZNF846, NDE1,
PWP2, PRKAR2B, CCDC34, KIFC1, TBC1D20, CRBN, SLC10A3, SEPTIN2, DDX18, APOA4, TMEM25, GTPBP4, GET3, NUB1, SEPTIN9, MAP4K5, PTAR1, ZC3H15, EN1, PDLIM7, CISH, CCDC24, ACAP2, DCLRE1A, MAPDA,
RBMX2, SETMAR, GTF2B, SYTL3, AMIGO3, TTBK2, IL37, NOC2L, ERGIC2, MRPL17, GKN1, ODF2L, UBTF, SLC24A1, PNPLA3, LHFPL6, NOP14, FABP2, PCYT2, CDK16, CDC42EP4, TMEM131, DDX23, ZNF71, PFDN2,
PCDHB5, SLC10A7, DDX47, WBP1L, TACC3, SYNJ2, SIRAL1, KNSTRN, NOP16, PPP1R14A, AVEN, TRAPPC8, TNFAIP1, PSMD12, DTNBP1, CD2, KANSL2, ATF4, CETN3, LTO1, MBLAC2, DIAPH3, MORC3, RAB22A, TATDN3,
YBX2, RPL34, FIGNL1, ADGRB2, NOL10, ZNF275, MYH9, SUPT16H, ZNF148, IFT22, HARBI1, TBL3, ACTL9, COG7, RPL19, ZNF507, THBS3, WDR89, ZNF81, URB2, RNF111, VAX1, CNN3, CKAP5, LARP6,
PGAP2, KRR1, CCDC171, ANKRD40, TRAF6, CYP4F2, PELI3, ZFP69, EXOSC10, NACC2, HGD, NHERF1, USP47, SEPTIN7, PRDM10, KCNK6, WWC3, BRINP1, SKA1, TTLL9, POLR1F, HNRNPU, PGM2, ARID5A, NOM1,
PAIP2B, TMEM116, SPTY2D1, SMARCA5, HS1BP3, COL11A1, RNF115, MYC, LARP4, NUDT6, NOC4L, PUS7L, CEP57, IPO4, PAGE1, ZNF668, SPPL2A, IRAK4, OSCP1, SELENOF, CCDC57, LRRC41, BARX2, SLC35F3, PHACTR2,
NCSTN, CDCA8, CEP128, SDE2, PLEC, RRP15, TM6SF1, PLAT, ADAMTS20, APOL6, TRIM41, PES1, BEND2, CNNM4, NSMAF, E2F1, NVL, MED20, NMT1, F11R, NECTIN3, TLCD2, NOP53, EFNB1, SNAPC5,
PP2D1, GNL2, TMEM200C, VGLL4, MYBL1, TSPAN12, RPL8, SYNE2, NPM1, NEK8, EXOSC5, LPIN1, ZNF692, ACTN4, ARHGAP11A, ZNF146, WDR3, CFAP97, FAAH2, DEPDC1, ID2, KRT2, MUC16, DHDH, CSTB,
RNF157, PNKP, SLC60A2, ATXN7L2, SOCS4, ANKRD10, VPS45, OTUD7B, TAF4B, MIS18BP1, C2CD4B, REXO4, MLH1, ANKMY2, LARS2, INPP4B, RRS1, ZNF654, MKKS, PITPNM3, FAM184A, DHX9, CANT1, IFT56, SIRT7,
ANO7, ADD1, PARS2, CENPH, FAM216A, GPX7, NES, WDR74, CTPS1, NRG2, LMTK2, TIGD1, PPCS, DMXL1, LURAP1L, CAMSAP2, DHX34, INTS4, EDN1, COL1A1, TMEM115, SUSD6, PITX1, TOP2A, PPP1R12B,
BPGM, CTDP1, RBM23, NKRF, TMOD2, MAP2K5, DGAT1, TMX1, TBCA, TMT1B, ITFG1, TCOF1, CTSB, PAWR, DDC, TBC1D31, JTB, DEAF1, SMG7, LYAR, CEP20, MCOLN3, RAB15, INPP1, DDX56,
FHL2, BARD1, DCTN6, TERB2, CCM2, RSRC2, TMEM37, RNMT, IFT20, PON3, ZC3H14, CELF2, RPP38, IGBP1, ZC4H2, RPUSD3, TSPOAP1, RAD51, FKBP15, SFR1, NUSAP1, DSCAM, TSPYL6, TRIM52, MPND,
ATP6AP2, ARMC9, DUSP6, COQ5, KNOP1, CROCC, ACTL6B, MYH10, SUZ12, RAB11A, FMR1NB, FANCA, TTC27, SPRY2, TEX264, RAB29, TMEM131L, CEP85, ZNF397, GINM1, FKBP11, TEKT5, TRPC7, ID3, CD74,
TSG101, SNX15, ZFC3H1, SLC16A3, PWP1, MEGF6, LIMA1, CSRNP3, FOXJ2, BEND7, HJURP, NDRG4, RBM33, OBSL1, DLGAP5, NME8, ZNF347, SQLE, CENPE, TNFRSF12A, APTX, SCN4A, YAP1, TEKT2, BCAR1,
PXDN, RPL26, CSGALNACT1, ZNF132, LDLRAP1, FBXW10B, EIPR1, CCDC148, GIGYF1, PHF12, SIRT2, IFI16, AGA, USP5, PRSS23, RPF2, FBLN1, PPP2R3A, WAPL, CDK5RAP2, FLNA, SUCO, CCT5, NPRL2, TTLL1,
AXIN1, NDRG1, AGAP2, DSTYK, BRF2, PELO, NOP56, LUZP1, CUEDC1, CDC45, SLC67A2, ZNF415, H1-2, CLK3, SEPTIN5, DDA1, DCAF1, RPS6KA6, BICDL2, UAP1L1, CLEC11A, MSL3, MAP3K10, H1-10, MYL5,
SMG6, NOLC1, TWSG1, AXL, ZCCHC7, RENBP, TTF1, TERF1, EIF2B4, SIMC1, NUCB1, PCGF5, DCUN1D5, METTL5, RPL5, SS18L2, EXD2, FBXL19, KRT8, DENND5B, UTP18, RPL6, TTI2, ABHD3, STARD7,
CEP350, EXOC4, MAP4, PGRMC1, ZNF239, P2RX4, DMAC2, TBC1D13, SUB1, EIF2B5, KIFAP3, TMC3, ZNF800, MARVELD3, KDM4A, MED12L, KIF18B, ZNF837, KBTBD2, TTK, SPATS2L, CTTNBP2NL, LEO1, SLC35F4, ZSCAN1,
CALD1, SAMD15, RPL22L1, DCTN3, PTPRE, FGD4, CLASP2, FAM3A, NXF1, STUB1, ZC3H11A, NAE1, LZTS1, RRP1B, SELENBP1, NUP35, PAPSS1, VHL, IRS1, EHBP1L1, TPGS2, RPS3A, ZBTB18, VGLL3, ZCCHC10,
RIMKLA, FTH1, DZIP1L, FRMD5, PDGFA, ARL11, GARIN5A, MPRIP, TUT4, ZNF557, LDOC1, TSEN15, HOXC8, GLCCI1, CD99L2, PRKRIP1, EML4, MEOX1, SUSD1, INO80E, CADPS2, NLK, CA13, ADAR, PLPP4,
NFE2, GPATCH4, ZFP90, TRMT5, SRFBP1, POLR1A, INTS6, BZW2, NEDD4, TIAM2, CAGE1, COLEC11, CDHR3, AKAP4, DDX24, IP6K1, PSMB4, SUPT20H, SURF2, SMARCB1, GTF2E1, TULP3, SMU1, MAF1, CHPF,
BLOC1S6, SPAG1, TUBGCP2, OLFM1, ACTN1, USP28, ADAM23, PDCD11, GTF2F2, DENND10, NBEAL1, PNPLA1, DDX49, KRI1, GRAMD1B, TMTC3, TPCN2, FSTL5, NAA10, TMEM143, LSM14B, FGF5, ZNF593, ZNF12, FOXA1,
GNL3L, DVL3, IP6K2, MAPKBP1, SDR9C7, BRWD1, ZDHHC18, PLCD1, FAM111A, TMEM138, FTSJ3, BCLAF1, ZNF189, MRM2, INO80C, BLTP1, WDR55, LRCH2, MRPL18, CCDC110, PTPN18, ANKRD1, ILF3, CFAP410, NFIB,
NSRP1, NSUN5, GNL3, WDR93, LRRC23, PCLO, ABHD10, PRDM1, ZNF106, AK5, SNRPB2, TMEM79, GPBP1, RPAP2, MPHOSPH10, KRT23, IGSF10, BTBD10, EML3, SURF6, CAMK4, SPATA32, FEZ2, RBM34, SLC44A2,
YJU2, MAP4K3, TSPAN33, ELAC1, NOP2, POLR2F, PCM1, IL17RC, NTMT2, TRMT1L, TTC39A, SDAD1, ATP6V1G1, ETV4, FAM204A, ETV6, TLE1, RPS11, COL21A1, EIF2S2, ZNF619, COIL, DGLUCY, POLR2C, RESF1,
ANKAR, IQSEC1, PKN2, ZNF75A, CRYL1, FOXM1, FNDC7, TIPARP, PAN3, HID1, RWDD4, POLR3F, PM20D1, KLK10, KARS1, MKI67, GATA3, KIF26B, STK32B, DIAPH2, HAS3, SRPX2, CLYBL, RRP8, APBA2,
LRRC71, NUFIP1, EFCAB7, BRIX1, ICE1, OLA1, TFPT, RPL26L1, POLR1E, LAD1, ENOPH1, WDR35, RBM39, KIAA1671, SCNN1D, WASF1, CLDND1, MDN1, CDCA7L, ZNF787, CEP250, CDV3, ERCC6L, RNASE7, HEATR1,
RBL2, HINT2, NOL6, ADPRHL1, TMA7, CRELD1, EEF1B2, MAPRE1, TCHHL1, CNTROB, MUS81, HAUS6, USP33, TFAP2C, SCG2, PEX14, TMEM45A, ASRGL1, PHF6, CSKMT, DNAJC21, PTMS, VPS28, NOP58, LAMP2
